# Pinguecula

Organism: Homo sapiens
Source: Human Phenotype Ontology gene annotations

A pinguecula is a yellowish to brown protruding lesion in the conjunctiva that is easily seen on the nasal and temporal sides of the cornea.

Genes with this phenotype in their diseases (2):
- GBA1 (glucosylceramidase beta 1): Gaucher disease type 1 (ORPHA:77259, frequent)
- SCARB2 (scavenger receptor class B member 2): Gaucher disease type 1 (ORPHA:77259, frequent)

Identifier: HP:0031830
Parent terms: is a Abnormal conjunctiva morphology
